Disease: hypervalinemia and hyperleucine-isoleucinemia
Species: Xenopus laevis
Database: Alliance of Genome Resources disease annotations
Description: An amino acid metabolic characterized by highly elevated plasma valine and leucine concentrations that has material basis in compound heterozygous mutation in the BCAT2 gene on chromosome 19q13.
Identifier: DOID:0060950
Synonyms: BCAT2-RELATED CONDITION; branched-chain aminotransferase 2 deficiency; BRANCHED-CHAIN AMINOTRANSFERASE DEFICIENCY; HVLI
Parent terms: is a autosomal recessive disease; is a Valinemia
Evidence codes: IEA electronic annotation

Associated genes (1):
- bcat2.L (branched chain amino-acid transaminase 2, mitochondrial L homeolog): implicated via orthology, IEA based on BCAT2 (Hsa)
